Encephalomyocarditis virus protein 2C
Homo sapiens, Enrichr library Virus-Host PPI P-HIPSTer 2020

Set type: human proteins that interact, or are predicted to interact, with a virus or viral protein
Resource: http://phipster.org/

Genes (28):
YWHAZ TK1 YWHAB TUBB SRC MCM7 PSMC6 YWHAH YWHAQ TERF2 GRB2 VCP STAT1 BRCA1 PAICS YWHAE SFN PSMC4 TAP2 ITGA4 ESR1 ATM FN1 RAD23B UBC
STAT3 YWHAG TERF1
